# PHF10

Organism: Homo sapiens
Source: miEAA, NPInter mature

microRNAs (40):
hsa-miR-23b-3p, hsa-miR-202-3p, hsa-miR-339-3p, hsa-miR-4280, hsa-miR-3179, hsa-miR-27a-3p, hsa-miR-556-3p, hsa-miR-3164, hsa-miR-4261, hsa-miR-503-5p, hsa-miR-297, hsa-miR-526b-3p, hsa-miR-431-3p, hsa-miR-135b-5p, hsa-miR-27b-3p, hsa-miR-1294, hsa-miR-182-3p, hsa-miR-196a-3p, hsa-miR-371a-3p, hsa-miR-1265, hsa-miR-4271, hsa-miR-106b-3p, hsa-miR-2278, hsa-miR-624-3p, hsa-miR-381-3p,
hsa-miR-542-3p, hsa-miR-583, hsa-miR-186-3p, hsa-miR-1264, hsa-miR-944, hsa-miR-548p, hsa-miR-3065-3p, hsa-miR-4277, hsa-miR-3154, hsa-miR-1976, hsa-miR-148b-3p, hsa-miR-597-5p, hsa-miR-196b-3p, hsa-miR-300, hsa-miR-100-3p
